# Cortisol synthesis and secretion

Organism: Homo sapiens
Source: miEAA, KEGG mature

microRNAs (839):
hsa-miR-3120-3p, hsa-miR-31-3p, hsa-miR-6765-3p, hsa-miR-3127-5p, hsa-miR-1228-3p, hsa-miR-30b-3p, hsa-miR-4314, hsa-miR-6886-3p, hsa-miR-205-3p, hsa-miR-6760-5p, hsa-miR-1224-5p, hsa-miR-190a-3p, hsa-miR-8076, hsa-miR-18b-5p, hsa-miR-296-5p, hsa-miR-4638-5p, hsa-miR-4518, hsa-miR-6792-3p, hsa-miR-512-3p, hsa-miR-3621, hsa-miR-6852-5p, hsa-miR-6815-3p, hsa-miR-527, hsa-miR-2392, hsa-miR-3132,
hsa-miR-623, hsa-miR-25-3p, hsa-miR-30c-1-3p, hsa-miR-502-3p, hsa-miR-4271, hsa-miR-8061, hsa-miR-208b-3p, hsa-miR-6847-3p, hsa-miR-4775, hsa-miR-1283, hsa-miR-7106-5p, hsa-miR-5787, hsa-miR-4432, hsa-miR-519b-3p, hsa-miR-4776-3p, hsa-miR-8085, hsa-miR-4436b-5p, hsa-miR-3919, hsa-miR-433-3p, hsa-miR-377-5p, hsa-miR-1299, hsa-miR-3130-3p, hsa-miR-6894-5p, hsa-miR-373-3p, hsa-miR-3199,
hsa-miR-4447, hsa-miR-4489, hsa-miR-361-5p, hsa-miR-29b-2-5p, hsa-miR-519d-5p, hsa-miR-6083, hsa-miR-147a, hsa-miR-3691-3p, hsa-miR-6854-5p, hsa-miR-141-5p, hsa-miR-4681, hsa-miR-520d-3p, hsa-miR-5697, hsa-miR-576-5p, hsa-miR-202-3p, hsa-miR-766-5p, hsa-miR-30a-5p, hsa-miR-143-5p, hsa-miR-6883-5p, hsa-miR-3666, hsa-miR-582-5p, hsa-miR-6747-5p, hsa-miR-30c-2-3p, hsa-miR-4446-5p, hsa-miR-939-5p,
hsa-miR-2861, hsa-miR-7977, hsa-miR-6791-5p, hsa-miR-4691-5p, hsa-miR-504-3p, hsa-miR-7158-3p, hsa-miR-4714-5p, hsa-miR-4685-3p, hsa-miR-193b-3p, hsa-miR-5194, hsa-miR-6797-5p, hsa-miR-192-3p, hsa-miR-4729, hsa-miR-487b-5p, hsa-miR-4639-3p, hsa-miR-30c-5p, hsa-miR-520c-3p, hsa-miR-6726-5p, hsa-miR-130a-3p, hsa-miR-5011-5p, hsa-miR-627-3p, hsa-miR-5582-3p, hsa-miR-520d-5p, hsa-miR-31-5p, hsa-miR-4723-5p,
hsa-miR-6769a-5p, hsa-miR-5047, hsa-miR-7154-3p, hsa-miR-617, hsa-miR-4263, hsa-miR-4721, hsa-miR-578, hsa-miR-6879-3p, hsa-miR-3646, hsa-miR-196a-5p, hsa-miR-6506-5p, hsa-miR-3942-3p, hsa-miR-6752-5p, hsa-miR-6748-5p, hsa-miR-3133, hsa-miR-1268a, hsa-miR-5089-5p, hsa-miR-4786-5p, hsa-miR-651-3p, hsa-miR-4779, hsa-miR-3605-5p, hsa-miR-7705, hsa-miR-4709-3p, hsa-miR-6515-5p, hsa-miR-579-3p,
hsa-miR-1226-3p, hsa-miR-362-3p, hsa-miR-4635, hsa-miR-223-5p, hsa-miR-181b-5p, hsa-miR-204-5p, hsa-miR-1247-3p, hsa-miR-2276-3p, hsa-miR-204-3p, hsa-miR-4659b-5p, hsa-miR-4533, hsa-miR-4276, hsa-miR-1249-5p, hsa-miR-6835-3p, hsa-miR-130b-5p, hsa-miR-6804-5p, hsa-miR-3941, hsa-miR-5001-5p, hsa-miR-18a-5p, hsa-miR-492, hsa-miR-4492, hsa-miR-603, hsa-miR-5698, hsa-miR-653-5p, hsa-miR-92a-1-5p,
hsa-miR-6867-5p, hsa-miR-593-3p, hsa-miR-1200, hsa-miR-6827-5p, hsa-miR-4296, hsa-miR-20b-5p, hsa-miR-9-5p, hsa-miR-4789-3p, hsa-miR-23a-3p, hsa-miR-181a-5p, hsa-miR-92a-2-5p, hsa-miR-4778-3p, hsa-miR-3667-3p, hsa-miR-1296-5p, hsa-miR-4793-5p, hsa-miR-424-5p, hsa-miR-6780b-3p, hsa-miR-4708-5p, hsa-miR-5579-3p, hsa-miR-384, hsa-miR-6752-3p, hsa-miR-3622b-3p, hsa-miR-5196-3p, hsa-miR-6126, hsa-miR-219b-5p,
hsa-miR-4760-3p, hsa-miR-335-5p, hsa-miR-500b-3p, hsa-miR-3913-3p, hsa-miR-4508, hsa-miR-466, hsa-miR-5195-5p, hsa-miR-7111-3p, hsa-miR-6873-3p, hsa-miR-6088, hsa-miR-6890-3p, hsa-miR-6758-3p, hsa-miR-6756-3p, hsa-miR-212-3p, hsa-miR-641, hsa-miR-200c-3p, hsa-miR-18a-3p, hsa-miR-369-3p, hsa-miR-520g-3p, hsa-miR-6732-5p, hsa-miR-425-3p, hsa-miR-506-5p, hsa-miR-542-3p, hsa-miR-5589-3p, hsa-let-7a-3p,
hsa-miR-5692b, hsa-miR-199b-3p, hsa-miR-4667-5p, hsa-miR-6885-3p, hsa-miR-548aj-3p, hsa-miR-200b-3p, hsa-miR-605-3p, hsa-miR-1260a, hsa-miR-4470, hsa-miR-4651, hsa-miR-4505, hsa-miR-6816-5p, hsa-miR-1183, hsa-miR-4252, hsa-miR-6819-5p, hsa-miR-16-5p, hsa-miR-133b, hsa-miR-4472, hsa-miR-1301-3p, hsa-miR-511-3p, hsa-miR-7155-5p, hsa-miR-3689b-3p, hsa-miR-106a-3p, hsa-miR-34b-5p, hsa-miR-597-5p,
hsa-miR-513c-3p, hsa-miR-124-5p, hsa-miR-548ae-3p, hsa-miR-7704, hsa-miR-548z, hsa-miR-125a-5p, hsa-miR-214-5p, hsa-miR-381-3p, hsa-miR-484, hsa-miR-105-5p, hsa-miR-619-5p, hsa-miR-215-3p, hsa-miR-3911, hsa-miR-6736-5p, hsa-miR-590-5p, hsa-miR-4487, hsa-miR-613, hsa-miR-877-5p, hsa-miR-4265, hsa-miR-4735-5p, hsa-miR-1304-3p, hsa-miR-7156-3p, hsa-miR-6856-5p, hsa-miR-4717-5p, hsa-miR-711,
hsa-miR-938, hsa-miR-888-3p, hsa-miR-6132, hsa-miR-4509, hsa-miR-5197-5p, hsa-miR-4731-5p, hsa-miR-302e, hsa-miR-8065, hsa-miR-152-3p, hsa-miR-548x-3p, hsa-miR-1233-5p, hsa-miR-4672, hsa-miR-6505-3p, hsa-miR-203b-3p, hsa-miR-208a-3p, hsa-miR-6124, hsa-miR-4795-5p, hsa-let-7f-1-3p, hsa-miR-4441, hsa-miR-6776-5p, hsa-miR-548ah-3p, hsa-miR-203a-5p, hsa-miR-409-5p, hsa-miR-155-3p, hsa-miR-34b-3p,
hsa-miR-21-5p, hsa-miR-6734-3p, hsa-miR-324-3p, hsa-miR-30b-5p, hsa-miR-1914-3p, hsa-miR-376c-3p, hsa-miR-637, hsa-miR-6812-5p, hsa-miR-561-3p, hsa-miR-6814-5p, hsa-miR-155-5p, hsa-miR-2467-3p, hsa-miR-4433b-5p, hsa-miR-5094, hsa-miR-338-3p, hsa-miR-516b-5p, hsa-miR-6769b-3p, hsa-miR-7-5p, hsa-miR-26b-5p, hsa-miR-149-3p, hsa-miR-4708-3p, hsa-miR-3188, hsa-miR-636, hsa-miR-6811-3p, hsa-miR-302b-3p,
hsa-miR-526b-5p, hsa-miR-6778-5p, hsa-miR-4666a-3p, hsa-miR-1224-3p, hsa-miR-5696, hsa-miR-3140-5p, hsa-miR-6871-5p, hsa-miR-330-3p, hsa-miR-519c-3p, hsa-miR-3944-5p, hsa-miR-3196, hsa-miR-301b-3p, hsa-miR-4680-5p, hsa-miR-6807-5p, hsa-miR-377-3p, hsa-miR-744-3p, hsa-miR-1226-5p, hsa-miR-6885-5p, hsa-miR-3155b, hsa-miR-23c, hsa-miR-6893-5p, hsa-miR-4322, hsa-miR-4768-3p, hsa-miR-4803, hsa-miR-181c-5p,
hsa-miR-27a-3p, hsa-miR-4660, hsa-miR-323b-3p, hsa-miR-130b-3p, hsa-miR-4257, hsa-miR-4762-5p, hsa-miR-137-3p, hsa-miR-128-3p, hsa-miR-33a-5p, hsa-miR-3162-3p, hsa-miR-199a-3p, hsa-miR-6755-5p, hsa-miR-188-3p, hsa-miR-500a-5p, hsa-miR-4707-5p, hsa-miR-6747-3p, hsa-miR-4710, hsa-miR-15b-5p, hsa-miR-6763-5p, hsa-miR-3184-5p, hsa-miR-3934-5p, hsa-miR-214-3p, hsa-miR-300, hsa-miR-29b-3p, hsa-miR-4696,
hsa-miR-23b-3p, hsa-miR-508-5p, hsa-let-7a-5p, hsa-miR-524-5p, hsa-miR-8053, hsa-miR-7847-3p, hsa-miR-5589-5p, hsa-miR-495-3p, hsa-miR-532-3p, hsa-miR-6795-5p, hsa-miR-215-5p, hsa-miR-4695-5p, hsa-miR-2277-3p, hsa-miR-4430, hsa-miR-8082, hsa-miR-211-5p, hsa-miR-3943, hsa-miR-367-3p, hsa-miR-3135b, hsa-miR-3665, hsa-miR-767-5p, hsa-miR-875-3p, hsa-miR-302c-3p, hsa-miR-4735-3p, hsa-miR-4318,
hsa-miR-7160-3p, hsa-miR-6769b-5p, hsa-miR-106b-5p, hsa-miR-130a-5p, hsa-miR-302a-3p, hsa-miR-548am-3p, hsa-miR-615-3p, hsa-miR-6845-3p, hsa-miR-4270, hsa-miR-3671, hsa-miR-6857-5p, hsa-miR-24-3p, hsa-miR-5196-5p, hsa-miR-3617-5p, hsa-miR-4480, hsa-miR-199a-5p, hsa-miR-4493, hsa-miR-654-5p, hsa-miR-8087, hsa-miR-301a-3p, hsa-miR-7-1-3p, hsa-miR-605-5p, hsa-miR-143-3p, hsa-miR-4723-3p, hsa-miR-574-5p,
hsa-miR-4325, hsa-miR-4433a-5p, hsa-miR-15a-5p, hsa-miR-4442, hsa-miR-448, hsa-miR-20a-5p, hsa-let-7b-3p, hsa-miR-92b-3p, hsa-miR-1260b, hsa-miR-4656, hsa-miR-29a-3p, hsa-miR-548h-3p, hsa-miR-4286, hsa-miR-6760-3p, hsa-miR-302d-3p, hsa-miR-3682-3p, hsa-miR-198, hsa-miR-212-5p, hsa-miR-3147, hsa-miR-92a-3p, hsa-miR-4747-5p, hsa-miR-3622a-3p, hsa-miR-93-5p, hsa-miR-6780b-5p, hsa-miR-205-5p,
hsa-miR-1207-5p, hsa-miR-1284, hsa-miR-4709-5p, hsa-miR-4668-5p, hsa-miR-6766-5p, hsa-miR-186-3p, hsa-miR-6832-3p, hsa-miR-145-5p, hsa-miR-520a-3p, hsa-miR-6895-3p, hsa-miR-4266, hsa-miR-3180, hsa-miR-4534, hsa-miR-3150a-3p, hsa-miR-1972, hsa-miR-6873-5p, hsa-miR-4498, hsa-miR-5739, hsa-miR-3692-3p, hsa-miR-4423-5p, hsa-miR-593-5p, hsa-miR-3610, hsa-miR-29c-3p, hsa-miR-5706, hsa-miR-6825-5p,
hsa-miR-302f, hsa-miR-4308, hsa-miR-501-3p, hsa-miR-6788-5p, hsa-miR-320a-3p, hsa-miR-767-3p, hsa-miR-4300, hsa-miR-670-3p, hsa-miR-590-3p, hsa-miR-148a-3p, hsa-miR-4519, hsa-miR-3065-5p, hsa-miR-550b-3p, hsa-miR-670-5p, hsa-miR-22-3p, hsa-miR-200b-5p, hsa-miR-6722-3p, hsa-miR-6127, hsa-miR-6793-3p, hsa-miR-664b-3p, hsa-miR-33b-5p, hsa-miR-6128, hsa-miR-3689a-3p, hsa-miR-103a-3p, hsa-miR-5587-5p,
hsa-miR-6778-3p, hsa-miR-4646-3p, hsa-miR-450a-2-3p, hsa-miR-634, hsa-miR-526b-3p, hsa-miR-1252-3p, hsa-miR-99a-5p, hsa-miR-136-5p, hsa-miR-1185-2-3p, hsa-miR-1913, hsa-miR-4287, hsa-miR-3918, hsa-miR-663b, hsa-miR-124-3p, hsa-miR-4691-3p, hsa-miR-449a, hsa-miR-6878-5p, hsa-miR-4770, hsa-miR-3614-5p, hsa-miR-5190, hsa-miR-6516-5p, hsa-miR-4428, hsa-miR-187-5p, hsa-miR-625-5p, hsa-miR-6834-5p,
hsa-miR-6842-5p, hsa-miR-659-3p, hsa-miR-4799-5p, hsa-miR-340-5p, hsa-miR-1468-3p, hsa-miR-98-3p, hsa-miR-3922-5p, hsa-miR-548u, hsa-miR-548j-3p, hsa-miR-6890-5p, hsa-miR-4780, hsa-miR-548c-3p, hsa-miR-4312, hsa-miR-3190-3p, hsa-miR-26b-3p, hsa-miR-6859-3p, hsa-miR-4328, hsa-miR-328-5p, hsa-miR-1185-1-3p, hsa-miR-4262, hsa-miR-4753-3p, hsa-miR-4512, hsa-miR-6870-5p, hsa-miR-3682-5p, hsa-miR-664a-3p,
hsa-miR-7110-5p, hsa-miR-4292, hsa-miR-6868-3p, hsa-miR-7159-5p, hsa-miR-19a-3p, hsa-miR-4251, hsa-miR-3074-5p, hsa-miR-299-5p, hsa-miR-6499-3p, hsa-miR-153-3p, hsa-miR-4659a-5p, hsa-miR-324-5p, hsa-miR-196b-5p, hsa-miR-3978, hsa-miR-5692c, hsa-miR-4284, hsa-miR-4760-5p, hsa-miR-4644, hsa-miR-1179, hsa-miR-376b-3p, hsa-miR-762, hsa-miR-520b-3p, hsa-miR-297, hsa-miR-607, hsa-miR-376a-3p,
hsa-miR-132-3p, hsa-miR-195-5p, hsa-miR-4642, hsa-miR-2355-5p, hsa-miR-4433a-3p, hsa-miR-1225-3p, hsa-miR-3658, hsa-miR-4448, hsa-miR-6838-3p, hsa-miR-342-3p, hsa-miR-6741-3p, hsa-miR-676-5p, hsa-miR-187-3p, hsa-miR-6727-3p, hsa-miR-326, hsa-miR-6758-5p, hsa-miR-4425, hsa-miR-4755-5p, hsa-miR-6736-3p, hsa-miR-6773-3p, hsa-miR-374c-3p, hsa-miR-6813-5p, hsa-miR-224-5p, hsa-miR-6501-5p, hsa-miR-185-3p,
hsa-let-7f-5p, hsa-miR-1229-5p, hsa-miR-216b-3p, hsa-miR-3201, hsa-miR-592, hsa-miR-181d-5p, hsa-miR-7109-5p, hsa-miR-892b, hsa-miR-19b-3p, hsa-miR-376a-5p, hsa-miR-3689c, hsa-miR-3606-3p, hsa-miR-6741-5p, hsa-miR-10b-5p, hsa-miR-616-3p, hsa-miR-4728-5p, hsa-miR-3121-3p, hsa-let-7d-5p, hsa-miR-6852-3p, hsa-miR-4753-5p, hsa-miR-6085, hsa-miR-4310, hsa-miR-365b-5p, hsa-miR-4791, hsa-miR-6737-5p,
hsa-miR-146a-3p, hsa-miR-1262, hsa-miR-1343-5p, hsa-miR-1248, hsa-miR-5590-5p, hsa-miR-548f-5p, hsa-miR-6810-5p, hsa-miR-6768-5p, hsa-miR-5006-3p, hsa-miR-548bb-3p, hsa-miR-99b-5p, hsa-miR-363-3p, hsa-miR-6130, hsa-miR-501-5p, hsa-miR-3677-5p, hsa-miR-200a-5p, hsa-miR-4301, hsa-miR-1277-5p, hsa-miR-375-3p, hsa-miR-6779-5p, hsa-miR-3681-3p, hsa-miR-5089-3p, hsa-miR-6833-5p, hsa-miR-410-3p, hsa-miR-6733-5p,
hsa-miR-483-3p, hsa-miR-3153, hsa-miR-3175, hsa-miR-520e-3p, hsa-miR-3660, hsa-miR-186-5p, hsa-miR-7114-5p, hsa-miR-6818-3p, hsa-miR-30d-5p, hsa-miR-1245b-5p, hsa-miR-920, hsa-miR-34a-5p, hsa-miR-423-3p, hsa-miR-6794-5p, hsa-miR-183-5p, hsa-miR-3163, hsa-miR-6817-3p, hsa-miR-342-5p, hsa-miR-331-3p, hsa-miR-3127-3p, hsa-miR-4274, hsa-miR-3924, hsa-miR-5591-5p, hsa-miR-125a-3p, hsa-miR-4643,
hsa-miR-423-5p, hsa-miR-4280, hsa-miR-2110, hsa-miR-5571-5p, hsa-miR-218-5p, hsa-miR-3662, hsa-miR-3937, hsa-miR-608, hsa-miR-197-5p, hsa-miR-4722-3p, hsa-miR-6799-5p, hsa-miR-429, hsa-miR-3652, hsa-miR-548b-3p, hsa-miR-412-3p, hsa-miR-3622b-5p, hsa-let-7f-2-3p, hsa-miR-320b, hsa-miR-450b-5p, hsa-miR-6738-5p, hsa-miR-4524a-3p, hsa-miR-140-5p, hsa-miR-4433b-3p, hsa-miR-329-3p, hsa-miR-142-3p,
hsa-miR-4725-3p, hsa-miR-1307-3p, hsa-miR-374b-5p, hsa-miR-935, hsa-miR-6746-5p, hsa-miR-4511, hsa-miR-371a-3p, hsa-miR-4782-5p, hsa-miR-365a-3p, hsa-miR-106a-5p, hsa-let-7b-5p, hsa-miR-148b-3p, hsa-miR-877-3p, hsa-miR-541-3p, hsa-miR-6739-5p, hsa-miR-3613-3p, hsa-miR-185-5p, hsa-miR-7111-5p, hsa-miR-197-3p, hsa-miR-7853-5p, hsa-miR-3177-3p, hsa-miR-4438, hsa-miR-3120-5p, hsa-miR-518a-5p, hsa-miR-6785-5p,
hsa-miR-6771-5p, hsa-miR-6514-3p, hsa-miR-656-3p, hsa-miR-454-3p, hsa-miR-4295, hsa-miR-4526, hsa-miR-216a-3p, hsa-miR-3129-5p, hsa-miR-6756-5p, hsa-miR-1273h-5p, hsa-miR-4540, hsa-miR-3685, hsa-miR-449b-3p, hsa-miR-149-5p, hsa-miR-539-5p, hsa-miR-27b-3p, hsa-miR-4283, hsa-miR-6882-3p, hsa-miR-365a-5p, hsa-miR-4749-3p, hsa-miR-7851-3p, hsa-miR-548e-5p, hsa-miR-4756-3p, hsa-miR-6504-3p, hsa-miR-98-5p,
hsa-miR-6511b-5p, hsa-miR-4530, hsa-miR-520f-5p, hsa-miR-1-3p, hsa-miR-1266-5p, hsa-miR-122-5p, hsa-miR-1909-3p, hsa-miR-488-3p, hsa-miR-103a-2-5p, hsa-miR-374a-5p, hsa-miR-4789-5p, hsa-miR-548ac, hsa-miR-5091, hsa-miR-7157-5p, hsa-miR-520f-3p, hsa-miR-3183, hsa-miR-6742-3p, hsa-miR-223-3p, hsa-miR-6780a-5p, hsa-miR-6734-5p, hsa-miR-3909, hsa-miR-6809-3p, hsa-miR-34c-5p, hsa-miR-520h, hsa-miR-6888-3p,
hsa-miR-3155a, hsa-miR-3938, hsa-miR-432-5p, hsa-miR-548aq-3p, hsa-miR-718, hsa-miR-32-5p, hsa-miR-499a-5p, hsa-miR-4510, hsa-miR-5582-5p, hsa-miR-6883-3p, hsa-miR-6500-3p, hsa-miR-3157-3p, hsa-miR-519a-3p, hsa-miR-6716-5p, hsa-miR-519d-3p, hsa-miR-3142, hsa-miR-4701-3p, hsa-miR-3121-5p, hsa-miR-6836-5p, hsa-miR-6796-3p, hsa-miR-4763-3p, hsa-miR-4724-5p, hsa-miR-8485, hsa-miR-922, hsa-miR-6786-3p,
hsa-miR-487a-5p, hsa-miR-644a, hsa-miR-548d-3p, hsa-miR-8055, hsa-miR-4716-3p, hsa-miR-548x-5p, hsa-miR-30e-5p, hsa-miR-7161-5p, hsa-miR-372-3p, hsa-miR-3145-5p, hsa-miR-874-3p, hsa-miR-548aw, hsa-miR-7-2-3p, hsa-miR-513a-3p, hsa-miR-6770-5p, hsa-miR-802, hsa-miR-4700-5p, hsa-miR-10a-5p, hsa-miR-6782-5p, hsa-miR-4539, hsa-miR-129-5p, hsa-miR-7151-3p, hsa-miR-6133, hsa-miR-3664-3p, hsa-miR-4306,
hsa-miR-6129, hsa-miR-6783-5p, hsa-miR-7110-3p, hsa-miR-96-5p, hsa-miR-378a-5p, hsa-miR-4744, hsa-miR-6811-5p, hsa-miR-6887-5p, hsa-miR-612, hsa-miR-182-5p, hsa-miR-1268b, hsa-miR-3934-3p, hsa-miR-744-5p, hsa-miR-548g-5p, hsa-miR-192-5p, hsa-miR-5688, hsa-miR-6731-5p, hsa-miR-8052, hsa-miR-8089, hsa-miR-6798-5p, hsa-miR-494-3p, hsa-miR-3189-3p, hsa-miR-17-5p, hsa-miR-3616-3p, hsa-miR-432-3p,
hsa-miR-6754-5p, hsa-miR-6749-3p, hsa-miR-3180-3p, hsa-miR-4668-3p, hsa-miR-6073, hsa-miR-203a-3p, hsa-miR-4664-5p, hsa-miR-5004-5p, hsa-miR-1246, hsa-miR-133a-3p, hsa-miR-548aj-5p, hsa-miR-206, hsa-miR-567, hsa-miR-150-5p
